PMC3669416-pone.0064838.s001.xls-mHTT-HOXC6 HOXC6
Homo sapiens, Enrichr library Rummagene transcription factors

Study: PMC3669416
Set type: gene sets mined from supplementary tables of open-access papers
Resource: https://rummagene.com/

Genes (288):
ABL1, ADD1, AKAP8L, AKT1, ANAPC5, ANAPC7, ANXA4, AR, ARNT, ARRB1, ARRB2, ATF2, ATR, AURKA, BAG1, BAK1, BANF1, BCL11B, BID, BIRC2, BRCA1, BRCC3, BRD4, BRD8, CARM1,
CASP2, CASP8, CASP8AP2, CBL, CBLC, CCNB1, CCND1, CCNE1, CDC5L, CDC6, CDC73, CDCA5, CDK1, CDK4, CDK5RAP2, CDK9, CDKN1A, CENPU, COPB2, CPSF1, CREBBP, CREG1, CRIP1, CSK, CSNK2A1,
CSNK2A3, CSTF2T, CTBP1, CTNNB1, CYP4V2, DYNC1H1, EBNA1BP2, EEF1G, EID1, EIF2S2, EIF3C, EIF3CL, EIF3F, EIF6, EMD, EP300, ESR1, ESR2, ESRRG, EZH2, FAF1, FARSA, FBXW7, FKBP4, FOS,
FOXO1, GADD45A, GAPDH, GIT1, GRIP1, GTF2A2, GTF2E1, GTF2F1, GTF2H1, H2AX, H4C1, H4C11, H4C12, H4C13, H4C14, H4C15, H4C16, H4C2, H4C3, H4C4, H4C5, H4C6, H4C8, H4C9, HABP4,
HDAC1, HDAC2, HDAC3, HDAC4, HDAC5, HDAC9, HDGF, HGS, HIF1A, HIPK2, HMGA2, HMGB1, HNRNPK, HSPA1A, HSPA8, IKBKB, IKBKG, IKZF2, IKZF3, ING2, INSIG2, IQGAP1, IRF3, IRS1, ITCH,
JUN, KAT2A, KAT2B, KAT5, KAT7, KHDRBS1, KMT5A, KPNB1, KRAS, LAMA4, LIG4, LRPAP1, LRRK2, LYL1, MAP3K14, MAP3K8, MAPK14, MAPK8, MAVS, MBD2, MBD4, MDC1, MDM2, MED17, MED21,
MGMT, MNAT1, MORF4L2, MSH6, MTA2, MTOR, MYBL2, MYCBP2, MYOD1, NBN, NCOA1, NCOA2, NCOA6, NCOR1, NDRG1, NKX3-2, NR3C1, NRBF2, PA2G4, PCBD1, PCNA, PEA15, PFDN1, PFDN5, PGR,
PIAS1, PIAS3, PLCG1, POLR1G, POU1F1, PPARGC1A, PPME1, PPP2R5A, PRKCD, PSIP1, PTBP2, PTEN, PTK2, RAC1, RAD23A, RAD23B, RAD51, RAG1, RB1, RBBP4, RCC1, REL, RELB, RHEB, RHOA,
RIPK1, RNF146, RNF185, RPA2, RRN3, RRN3P2, RXRA, SAP18, SAP30, SET, SETD7, SETDB1, SETSIP, SFN, SFPQ, SH3GL1, SH3KBP1, SIN3A, SIRT1, SKIL, SKP2, SMAD1, SMAD3, SMAD4, SMARCA2,
SMARCA4, SMARCB1, SMARCC2, SMARCD2, SMC1A, SMC3, SMN1, SMN2, SND1, SP1, SP3, SPI1, SQSTM1, SRC, SREBF1, SREBF2, SRSF4, SRY, STAT3, STAU2, STUB1, SUMO1, SUMO2, SUPT7L, TAF1,
TAF11, TAF1L, TAF6L, TBL1X, TBL1Y, TBP, TBPL1, TCEA1, TCF12, TCF3, TCF7L2, TK1, TOP1, TOPORS, TP53, TP53BP1, TRAF2, TRAF6, TRIM24, TRIM27, TRIM28, UBC, UBE2I, UBE3A, USP2,
VHL, WASL, WT1, XPC, XRCC5, XRCC6, YWHAE, YWHAQ, YWHAZ, ZBTB16, ZBTB9, ZEB1, ZNF24
